Organism: Rattus norvegicus
Source: Alliance of Genome Resources disease annotations
Evidence codes: IEA electronic annotation

Associated genes (1):
- Duoxa2 (dual oxidase maturation factor 2): implicated via orthology, IEA based on DUOXA2 (Hsa)

Disease: thyroid dyshormonogenesis 5
A familial thyroid dyshormonogenesis that has material basis in homozygous or compound heterozygous mutation in DUOXA2 on chromosome 15q21.1.
Identifier: DOID:0112184
Synonyms: congenital hypothyroidism due to dyshormonogenesis, 5; DUOXA2-related condition; genetic defect in thyroid hormonogenesis 5; TDH5; THYROGLOBULIN SYNTHESIS DEFECT
Parent terms: is a autosomal recessive disease; is a familial thyroid dyshormonogenesis
